Organism: Homo sapiens
Source: MSigDB 2026.2.Hs, KEGG legacy pathways

Members (35):
- ADA (adenosine deaminase)
- AICDA (activation induced cytidine deaminase)
- AIRE (autoimmune regulator)
- BLNK (B cell linker)
- BTK (Bruton tyrosine kinase)
- CD19 (CD19 molecule)
- CD3D (CD3 delta subunit of T-cell receptor complex)
- CD3E (CD3 epsilon subunit of T-cell receptor complex)
- CD4 (CD4 molecule)
- CD40 (CD40 molecule)
- CD40LG (CD40 ligand)
- CD79A (CD79a molecule)
- CD8A (CD8 subunit alpha)
- CD8B (CD8 subunit beta)
- CIITA (class II major histocompatibility complex transactivator)
- DCLRE1C (DNA cross-link repair 1C)
- ICOS (inducible T cell costimulator)
- IGLL1 (immunoglobulin lambda like polypeptide 1)
- IKBKG (inhibitor of nuclear factor kappa B kinase regulatory subunit gamma)
- IL2RG (interleukin 2 receptor subunit gamma)
- IL7R (interleukin 7 receptor)
- JAK3 (Janus kinase 3)
- LCK (LCK proto-oncogene, Src family tyrosine kinase)
- PTPRC (protein tyrosine phosphatase receptor type C)
- RAG1 (recombination activating 1)
- RAG2 (recombination activating 2)
- RFX5 (regulatory factor X5)
- RFXANK (regulatory factor X associated ankyrin containing protein)
- RFXAP (regulatory factor X associated protein)
- TAP1 (transporter 1, ATP binding cassette subfamily B member)
- TAP2 (transporter 2, ATP binding cassette subfamily B member)
- TNFRSF13B (TNF receptor superfamily member 13B)
- TNFRSF13C (TNF receptor superfamily member 13C)
- UNG (uracil DNA glycosylase)
- ZAP70 (zeta chain of T cell receptor associated protein kinase 70)

Gene set: KEGG_PRIMARY_IMMUNODEFICIENCY
Primary immunodeficiency. Primary immunodeficiencies (PIs) are a heterogeneous group of disorders, which affect cellular and humoral immunity or non-specific host defense mechanisms mediated by complement proteins, and cells such as phagocytes and natural killer (NK) cells. These disorders of the immune system cause increased susceptibility to infection, autoimmune disease, and malignancy. Most of PIs are due to genetic defects that affect cell maturation or function at different levels during hematopoiesis. Disruption of the cellular immunity is observed in patients with defects in T cells or both T and B cells. These cellular immunodeficiencies comprise 20% of all PIs. Disorders of humoral immunity affect B-cell differentiation and antibody production. They account for 70% of all PIs.
Exact source: hsa05340
